# protein-containing complex assembly

Organism: Nakaseomyces glabratus CBS 138
Source: Gene Ontology annotations
Aspect: biological process
Evidence codes: IEA electronic annotation

The aggregation, arrangement and bonding together of a set of macromolecules to form a protein-containing complex.

Genes annotated directly (1):
- CAGL0M04037g: acts upstream of or within, IEA

Further genes annotated to more specific terms (55):
CAGL0G09262g, CAGL0G00528g, CAGL0C03762g, INO80, CAGL0J08030g, CAGL0M10197g, DMC1, CAGL0B02673g, CAGL0B01837g, CAGL0G07513g, PFY1, CAGL0G09933g, CAGL0L10516g, CAGL0M02783g, SGF73, CAGL0L01199g, CAGL0J08976g, CAGL0C02849g, CAGL0L05390g, CAGL0A03927g, CAGL0I05544g, CAGL0D01628g, CAGL0L05412g, CAGL0F08063g, CAGL0M07898g,
CAGL0D03410g, CAGL0I00528g, CAGL0G03025g, CAGL0G09801g, CAGL0J08888g, CAGL0F00275g, CAGL0D02200g, CAGL0I02156g, CAGL0K06061g, CAGL0J05247g, CAGL0F08151g, CAGL0B04367g, CAGL0C00517g, CAGL0M11682g, CAGL0M11550g, CAGL0G07909g, CAGL0I03432g, CAGL0I07161g, HTZ1, CAGL0J08206g, CAGL0I04796g, CAGL0A00297g, CAGL0F00517g, CAGL0H00913g, CAGL0L04510g,
CAGL0D02150g, CAGL0M04631g, CAGL0M11473g, CAGL0K07964g, CBF1

Identifier: GO:0065003
Synonyms: cellular protein complex assembly
Parent terms: is a cellular component assembly; is a protein-containing complex organization
Child terms with annotated genes: septin ring assembly (1); tubulin complex assembly (3); cytochrome complex assembly (6); protein-RNA complex assembly (12); mitochondrial respiratory chain complex assembly (4); proteasome assembly (1); clathrin coat assembly (2); protein polymerization (7); protein complex oligomerization (2); kinetochore assembly (8); protein-DNA complex assembly (11); proton-transporting two-sector ATPase complex assembly (1); mitochondrial outer membrane translocase complex assembly (1); DNA repair complex assembly (2); lateral cortical node assembly (1)
